Organism: Synechococcus elongatus PCC 7942
Source: iModulonDB, dataset elprecise300
Method: independent component analysis of an RNA expression compendium
Expression variance explained: 1.08%

Member genes:
- Synpcc7942_0632
- Synpcc7942_0633
- Synpcc7942_0634
- Synpcc7942_0693
- Synpcc7942_0886
- Synpcc7942_0887
- Synpcc7942_1084
- Synpcc7942_1122
- Synpcc7942_1123
- Synpcc7942_1222
- Synpcc7942_1278
- Synpcc7942_1377
- Synpcc7942_2408
- Synpcc7942_2541

iModulon: ribosome-2 iModulon
Category: functional
